SU 5402
Homo sapiens, Probes & Drugs

Targets (6):
- FGFR3 (fibroblast growth factor receptor 3): inhibitor
- PDGFRB (platelet derived growth factor receptor beta): inhibitor; biochemical pActivity 6.29
- KDR (kinase insert domain receptor): inhibitor; biochemical pActivity 7.7; cellular pActivity 6.4
- SRC (SRC proto-oncogene, non-receptor tyrosine kinase): biochemical pActivity 4.97
- FLT1 (fms related receptor tyrosine kinase 1): biochemical pActivity 6.4
- FGFR1 (fibroblast growth factor receptor 1): inhibitor; biochemical pActivity 7.52; cellular pActivity 5.0
